Disease: melancholic depression
Species: Homo sapiens
Database: Rat Genome Database disease ontology annotations
Description: A major depressive disorder characterized by near-complete absence of pleasure.
Identifier: DOID:1595
Synonyms: clinical depression; endogenous depression; major depressive disorder with melancholic features; melancholia; melancholias
Parent terms: is a major depressive disorder
Child terms with annotated genes: postpartum depression (3)
Evidence codes: ISS sequence or structural similarity

Genes annotated directly: ISS from MouseDO (4):
- DISC1 (DISC1 scaffold protein)
- HAP1 (huntingtin associated protein 1)
- MORC1 (MORC family CW-type zinc finger 1)
- TPH2 (tryptophan hydroxylase 2)

Further genes annotated to more specific terms (3):
GABRD, TPH1, IL10
